Organism: Canis lupus familiaris
Source: miRDB v6.0
Method: targets predicted by MirTarget, scored from 50 to 100; a score above 80 is most likely real

Predicted targets, score 80 to 90 (79):
- AAK1 (AP2 associated kinase 1)
- ABCE1 (ATP binding cassette subfamily E member 1)
- ADAMTS20 (ADAM metallopeptidase with thrombospondin type 1 motif 20)
- AGO1 (argonaute RISC component 1)
- ANKIB1 (ankyrin repeat and IBR domain containing 1)
- ARHGAP12 (Rho GTPase activating protein 12)
- ATG16L1 (autophagy related 16 like 1)
- ATP6V1B2 (ATPase H+ transporting V1 subunit B2)
- BAG5 (BAG cochaperone 5)
- BLCAP (BLCAP apoptosis inducing factor)
- CAMTA1 (calmodulin binding transcription activator 1)
- CD36 (CD36 molecule)
- CD69 (CD69 molecule)
- CLCN3 (chloride voltage-gated channel 3)
- CLCN5 (chloride voltage-gated channel 5)
- CNOT7 (CCR4-NOT transcription complex subunit 7)
- CTNNA3 (catenin alpha 3)
- DCBLD2 (discoidin, CUB and LCCL domain containing 2)
- DENND4C (DENN domain containing 4C)
- EPC2 (enhancer of polycomb homolog 2)
- FGF11 (fibroblast growth factor 11)
- FOSL1 (FOS like 1, AP-1 transcription factor subunit)
- FOSL2 (FOS like 2, AP-1 transcription factor subunit)
- FOXF2 (forkhead box F2)
- G0S2 (G0/G1 switch 2)
- ING2 (inhibitor of growth family member 2)
- JARID2 (jumonji and AT-rich interaction domain containing 2)
- KIAA1191 (KIAA1191)
- KLF3 (KLF transcription factor 3)
- LARP4 (La ribonucleoprotein 4)
- LDLR (low density lipoprotein receptor)
- LMLN (leishmanolysin like peptidase)
- LOC100685822 (SCAN domain-containing protein 1-like)
- LOC482454 (zinc finger protein 684)
- LRP8 (LDL receptor related protein 8)
- MB21D2 (Mab-21 domain containing 2)
- MBNL1 (muscleblind like splicing regulator 1)
- MET (MET proto-oncogene, receptor tyrosine kinase)
- MFSD6 (major facilitator superfamily domain containing 6)
- MLLT6 (MLLT6, PHD finger containing)
- MSANTD1 (Myb/SANT DNA binding domain containing 1)
- MTMR10 (myotubularin related protein 10)
- NEK1 (NIMA related kinase 1)
- NPNT (nephronectin)
- NRBF2 (nuclear receptor binding factor 2)
- OTUD3 (OTU deubiquitinase 3)
- PAK6 (p21 (RAC1) activated kinase 6)
- PDK1 (pyruvate dehydrogenase kinase 1)
- PPARG (peroxisome proliferator activated receptor gamma)
- PSAP (prosaposin)
- PTP4A1 (protein tyrosine phosphatase 4A1)
- PTPRG (protein tyrosine phosphatase receptor type G)
- PXK (PX domain containing serine/threonine kinase like)
- RAPGEF4 (Rap guanine nucleotide exchange factor 4)
- RBBP8 (RB binding protein 8, endonuclease)
- RFX2 (regulatory factor X2)
- RNF145 (ring finger protein 145)
- RNF216 (ring finger protein 216)
- RNF38 (ring finger protein 38)
- RTCA (RNA 3'-terminal phosphate cyclase)
- SACK1D (scaffolding CK1 anchoring protein D)
- SASH1 (SAM and SH3 domain containing 1)
- SLFN14 (schlafen family member 14)
- SMARCD2 (SWI/SNF related, matrix associated, actin dependent regulator of chromatin, subfamily d, member 2)
- SRSF2 (serine and arginine rich splicing factor 2)
- SYT6 (synaptotagmin 6)
- TANC2 (tetratricopeptide repeat, ankyrin repeat and coiled-coil containing 2)
- TES (testin LIM domain protein)
- THOP1 (thimet oligopeptidase 1)
- THSD7A (thrombospondin type 1 domain containing 7A)
- UBL3 (ubiquitin like 3)
- UBXN2B (UBX domain protein 2B)
- USP8 (ubiquitin specific peptidase 8)
- VPS37A (VPS37A subunit of ESCRT-I)
- WDFY3 (WD repeat and FYVE domain containing 3)
- WEE1 (WEE1 G2 checkpoint kinase)
- WNK1 (WNK lysine deficient protein kinase 1)
- WNT2B (Wnt family member 2B)
- ZFYVE9 (zinc finger FYVE-type containing 9)

Predicted targets, score 90 to 100 (50):
- ABRAXAS2 (abraxas 2, BRISC complex subunit)
- ACBD5 (acyl-CoA binding domain containing 5)
- ACSL4 (acyl-CoA synthetase long chain family member 4)
- ACVR1 (activin A receptor type 1)
- APPL1 (adaptor protein, phosphotyrosine interacting with PH domain and leucine zipper 1)
- C28H10orf88 (chromosome 28 C10orf88 homolog)
- CCDC126 (coiled-coil domain containing 126)
- CD302 (CD302 molecule)
- CEP170 (centrosomal protein 170)
- CFL2 (cofilin 2)
- CPEB1 (cytoplasmic polyadenylation element binding protein 1)
- DDHD2 (DDHD domain containing 2)
- DDX6 (DEAD-box helicase 6)
- DGKE (diacylglycerol kinase epsilon)
- ENPP5 (ectonucleotide pyrophosphatase/phosphodiesterase family member 5)
- FMR1 (Fragile X messenger ribonucleoprotein 1)
- GJA1 (gap junction protein alpha 1)
- HHIP (hedgehog interacting protein)
- INSIG1 (insulin induced gene 1)
- JADE1 (jade family PHD finger 1)
- LDAF1 (lipid droplet assembly factor 1)
- LONRF3 (LON peptidase N-terminal domain and ring finger 3)
- MID1IP1 (MID1 interacting protein 1)
- MPHOSPH9 (M-phase phosphoprotein 9)
- MYBL1 (MYB proto-oncogene like 1)
- NSD3 (nuclear receptor binding SET domain protein 3)
- PAN3 (poly(A) specific ribonuclease subunit PAN3)
- PCSK2 (proprotein convertase subtilisin/kexin type 2)
- PDLIM4 (PDZ and LIM domain 4)
- PRUNE2 (prune homolog 2 with BCH domain)
- PURA (purine rich element binding protein A)
- RAP2C (RAP2C, member of RAS oncogene family)
- RFX7 (regulatory factor X7)
- SEL1L3 (SEL1L family member 3)
- SERINC3 (serine incorporator 3)
- SH3D19 (SH3 domain containing 19)
- SLAIN1 (SLAIN motif family member 1)
- SLC6A6 (solute carrier family 6 member 6)
- SLMAP (sarcolemma associated protein)
- SNX2 (sorting nexin 2)
- ST18 (ST18 C2H2C-type zinc finger transcription factor)
- STIM2 (stromal interaction molecule 2)
- STX7 (syntaxin 7)
- SYBU (syntabulin)
- TAPT1 (transmembrane anterior posterior transformation 1)
- TBL1XR1 (TBL1X/Y related 1)
- TLCD3A (TLC domain containing 3A)
- TOGARAM1 (TOG array regulator of axonemal microtubules 1)
- ULK2 (unc-51 like autophagy activating kinase 2)
- ZBTB4 (zinc finger and BTB domain containing 4)

Transcript models since retired from RefSeq, score 80 or more (303):
XM_003433309, XM_003434130, XM_003640029, XM_003640232, XM_005615335, XM_005615663, XM_005615833, XM_005616049, XM_005616776, XM_005616777, XM_005616979, XM_005616980, XM_005617273, XM_005617274, XM_005617835, XM_005617876, XM_005617877, XM_005618099, XM_005618100, XM_005618102, XM_005618104, XM_005618105, XM_005618106, XM_005618107, XM_005618108,
XM_005618387, XM_005618389, XM_005618497, XM_005618554, XM_005618648, XM_005618989, XM_005618990, XM_005618991, XM_005619519, XM_005619520, XM_005619521, XM_005619522, XM_005619523, XM_005619524, XM_005620447, XM_005620448, XM_005620893, XM_005621830, XM_005621834, XM_005621835, XM_005621871, XM_005622216, XM_005622217, XM_005622630, XM_005623379,
XM_005624234, XM_005624236, XM_005624237, XM_005624238, XM_005625130, XM_005625992, XM_005626666, XM_005626810, XM_005626811, XM_005626812, XM_005626815, XM_005626816, XM_005627415, XM_005628215, XM_005628218, XM_005628337, XM_005628338, XM_005628505, XM_005628506, XM_005628961, XM_005628962, XM_005629495, XM_005629496, XM_005629935, XM_005630639,
XM_005630655, XM_005630656, XM_005630887, XM_005630888, XM_005630889, XM_005630890, XM_005630891, XM_005630892, XM_005630893, XM_005631051, XM_005631052, XM_005631305, XM_005631807, XM_005631982, XM_005632011, XM_005632012, XM_005632013, XM_005632014, XM_005632994, XM_005633185, XM_005633766, XM_005634003, XM_005634577, XM_005634579, XM_005634581,
XM_005634582, XM_005634583, XM_005634584, XM_005634585, XM_005634586, XM_005634848, XM_005636171, XM_005637356, XM_005637761, XM_005637968, XM_005638026, XM_005638236, XM_005639335, XM_005639739, XM_005639740, XM_005639741, XM_005639743, XM_005639745, XM_005639941, XM_005640195, XM_005640228, XM_005640317, XM_005640381, XM_005641246, XM_005641352,
XM_005641353, XM_005641817, XM_014106386, XM_014106546, XM_014106856, XM_014106889, XM_014107565, XM_014107566, XM_014107909, XM_014107910, XM_014107911, XM_014108291, XM_014108325, XM_014108326, XM_014108327, XM_014108328, XM_014108329, XM_014108330, XM_014108331, XM_014108332, XM_014108333, XM_014108334, XM_014108335, XM_014108339, XM_014108340,
XM_014108342, XM_014108345, XM_014108419, XM_014109254, XM_014109255, XM_014109256, XM_014109257, XM_014109258, XM_014109259, XM_014109262, XM_014109263, XM_014109543, XM_014109582, XM_014110064, XM_014110380, XM_014110382, XM_014110455, XM_014110568, XM_014110686, XM_014110688, XM_014110689, XM_014110980, XM_014111302, XM_014111328, XM_014111561,
XM_014111758, XM_014112208, XM_014112455, XM_014112459, XM_014112543, XM_014112648, XM_014112654, XM_014113199, XM_014113280, XM_014113532, XM_014113708, XM_014113775, XM_014113776, XM_014113891, XM_014113893, XM_014113895, XM_014114195, XM_014114233, XM_014114234, XM_014114235, XM_014114236, XM_014114237, XM_014114238, XM_014114239, XM_014114240,
XM_014114241, XM_014114309, XM_014114574, XM_014114774, XM_014114775, XM_014114776, XM_014114777, XM_014114778, XM_014114804, XM_014114958, XM_014114959, XM_014115029, XM_014115237, XM_014115238, XM_014115239, XM_014115243, XM_014115244, XM_014115698, XM_014116140, XM_014116166, XM_014116396, XM_014116403, XM_014117461, XM_014117462, XM_014117503,
XM_014117504, XM_014117678, XM_014117787, XM_014117861, XM_014117980, XM_014117991, XM_014118210, XM_014118487, XM_014118814, XM_014118815, XM_014118816, XM_014118817, XM_014118818, XM_014118819, XM_014118936, XM_014119169, XM_014119389, XM_014119390, XM_014119392, XM_014119401, XM_014119546, XM_014119551, XM_014119552, XM_014120099, XM_014120136,
XM_014120421, XM_014120427, XM_014120704, XM_014120706, XM_014120707, XM_014120708, XM_014120730, XM_014120864, XM_014120865, XM_014120873, XM_014121411, XM_014121436, XM_014121437, XM_014121543, XM_014121701, XM_014121702, XM_014121861, XM_014121919, XM_014121920, XM_014122058, XM_014122059, XM_014122060, XM_014122062, XM_014122063, XM_014122065,
XM_014122066, XM_014122067, XM_014122068, XM_014122072, XM_014122073, XM_014122074, XM_014122210, XM_014122827, XM_532310, XM_534280, XM_535606, XM_536035, XM_536887, XM_538509, XM_545071, XM_545212, XM_545567, XM_546967, XM_547247, XM_549615, XM_844926, XM_845104, XM_847637, XM_850902, XM_857127,
XM_861130, XM_861842, XM_863433

microRNA: cfa-miR-454
